Organism: Homo sapiens
Source: GTRD 20.06 (part 1 of 9)
Method: at least one ChIP-seq meta-cluster of the factor in the promoter, -1000 to +100 bp from the transcription start site

Bound genes (23465):
ENSG00000279446, MDH1, MED30, INIP, ANXA6, ENSG00000280363, HPSE, AC008280.3, LINC02872, LUZP1, RDH16, DRC2, OR4K17, PON3, GPR153, ENSG00000283584, CCDC62, ENSG00000234233, ABHD4, LOC101926948, ENSG00000257839, CCDC121, CFL1P1, AC048341.2, ENSG00000228791,
LINC02201, SERPINA12, AXIN2, MIR4437, CD101, VLDLR, H6PD, SURF6, KLHL18, MIR218-2, MIR4475, LOC124900414, ENSG00000228135, ENSG00000279114, RNU12, EIF2AK3, RPL39L, ENSG00000280129, ENSG00000269145, LOC105372738, HTATIP2, AL138830.1, ENSG00000274500, PRKAA1, TSPAN32,
ENSG00000259347, RAX, RNA5SP364, UBE2E2, RAG1, ENSG00000244479, NDUFAF7, AC007603.1, AC068594.1, ENSG00000236269, LARP4B, KBTBD6-DT, NFYB, ENSG00000256128, EML1, AL157392.3, AP1S3, ADTRP, ZNF235, SCAP, C1orf141, DPH6-DT, MIR4733HG, NDRG4, PDE4B,
AC097532.2, HDHD5-AS1, PROX1-AS1, YOD1, USP1, R3HCC1, AL353613.1, CRY1, SMG1P3, SEC62, RPL32P27, ORC1, LOC107986375, ESRRA, ENSG00000266312, MVB12A, ST8SIA4, GATA6, RN7SL633P, NR2E1, ARHGAP40, LPP, ENSG00000255663, MGST3, AP003031.1,
AC008655.2, ABHD13, ASH1L, DNAJB5, SUGT1, MIR103A2, RBM43, ENSG00000242308, WIPI2, SLC44A1, LOC101060199, MIR3663, C9orf72, LIN28B-AS1, AC124057.1, SLC5A1, ZNF146, SNORD42B, ZBTB25, CXCL6, CDNF, AC131902.1, PAXBP1-AS1, SNCA, ENSG00000259418,
ENSG00000220924, NRP1, NECAB2, BRI3, TARBP1, AP001025.1, MIR3130-1, HSPA14, PLEKHM3, KIF25, TATDN3, FAM229B, ADAMTSL5, SPATA1, AC025442.1, RANBP10, ENSG00000283549, FBXL18, TMEM127, MCRIP1, KLHL9, MIR548AW, WASL, ENSG00000233975, POPDC2,
TUBB, CALM1, AC018653.1, LBHD1, RN7SL399P, SLC9A1, PAEP, AL132822.1, LRRC70, OSGEP, AC013549.3, PAM16, NWD1, ENSG00000234457, OR11K2P, DLGAP1-AS6, SC5D, EHMT1, MFGE8, ZNF2, CHMP6, MRPS2, SKI, PCDHB5, TAF1D,
SAXO5, ENSG00000254929, TRAV16, LAS1L, AC026401.2, PDCD5, DDRGK1, RN7SKP151, ENSG00000267268, LHX6, CEP85, RNF4, CFAP410, LRRC24, PDE4D-AS1, PKD1-AS1, GNG2, PANX1, PCSK9, ANKRD17, ARL13B, PPM1J, CPLX1, ENSG00000232354, LINC02846,
DHRS4, ENSG00000231060, ZC2HC1C, MICB, TYSND1, MACROD1, ADAMTS19, NPHP1, MIR4510, KLHL3, ZNF473-AS1, APOLTP, IGHVIII-82, ENSG00000279759, NSMF, RFTN1, RPL10A, TK1, VAV2, LDB2, ZGLP1, CHRNA10, PDZK1IP1, ENPP1, GFM2,
RAB11FIP1, SGK3, TC2N, DOCK3, ENSG00000257622, AC007620.3, UBL5, SMIM10L1, RNA5SP472, LINC02609, NBPF15, SIGLEC15, ODAD4, KIAA1614, AC123595.2, RPL5P30, MBL1P, AHI1-DT, ENSG00000234283, TMED7, SLF1, PEAK3, TOB1-AS1, ZDHHC17, BMAL2-AS1,
ZNF654, L3HYPDH, KREMEN1, PFN2, RNVU1-4, CYB561D2, ENSG00000235354, SHOC2, ADD3, AKAP5, RNA5SP481, LOC101927143, H4C6, FARSB, ENSG00000261395, ENSG00000270259, PARD6A, AL157834.1, ATXN3, TUT4, CISD3, LINC02537, C19orf12, ENSG00000259910, ENSG00000279461,
AC007405.2, AC009127.1, ENSG00000213277, PXT1, ENSG00000258777, ZBTB33, ISL2, TP53INP1, SKP2, AC068205.1, ENSG00000253234, LINC02331, LNX2, SNORD2, KDM6A, BMP4, AP001267.1, LRRFIP1, IKBIP, GAPT, KRT18P49, ABCA13, PNRC1, KLHL10, FAR2P3,
WDR93, AC107973.1, LOC124900433, ENSG00000250535, ENSG00000272967, CFAP20DC-AS1, CES3, ST18, ZBTB42, GABRA2, RN7SL127P, ZNF277, GJC1, CLIC1, RAG2, SLC50A1, ZNF503-AS1, GSTM3, VAMP3, TAOK1, TIMM22, ZNF527, CHRNB4, FCF1, BEST2,
AL137078.2, SERBP1, H2AZ1, MTND5P33, SNX5, FAM222A, NLGN3, CKLF, PRSS27, C1QB, STK39, C1orf226, FBXL9P, SPIDR, AC108868.2, TMED1, FAR2-AS1, LOC124900226, TATDN2, DENND6A-DT, HACD3, AC025165.5, ENSG00000229152, ENSG00000223946, BAIAP3,
ENSG00000279407, AIF1L, HM13-IT1, PPP1R9B, ARMC2, AL158211.3, MOG, ABTB3, INTU, C8orf76, SETDB1, ACE2, PDCD1, ENSG00000178882, LMBRD1, GPSM1, ENSG00000256566, KLK7, PRDX1, LINC01635, ADAMTS13, RN7SKP190, GAA, AC133919.2, ARF6,
TTC1, UNC13A, MIR4690, GPR37, IL11, ENSG00000205622, ANAPC15, SLC22A20P, FMNL3, PSMD7, TMEM128, DHRS7, TLE3, GASK1B-AS1, RNU6-20P, SNIP1, PLLP, TNNI2, THOC6, MRPL54, MT-TK, ZFYVE28, MYO6, FICD, FGF6,
AC026367.2, PRADC1, PTTG1, KCNN3, COMMD3, LCE3A, ZSCAN12, ENSG00000233891, LYPD8, AC078828.1, TMED8, ENSG00000260317, ENSG00000272438, SUDS3, RBM4B, MIR106AHG, AC092059.1, RBM17, SPG21, SENP7, IFNL1, RNF2, IMMP1L, SNURF, ENSG00000229672,
CCDC149, SULT1C3, MIR548H2, NAV1, ABHD11, NTRK1, NT5C3B, ABCD1, ENSG00000260803, PTRH2, SATB2, CHCHD6, ENSG00000273004, AL139286.2, TEX22, ENDOD1, SNORD15A, RNU6-535P, GBP2, PSMB6, EEF1A1P23, DNAJB8, VRK2, BCL2L13, ENSG00000280356,
LL0XNC01-250H12.3, ZNF774, AL353622.2, RNA5SP486, AL445288.1, AC087501.3, ENSG00000231222, RN7SL174P, PDE5A, TRIM41, CCDC196, AZIN2, PIGB, DNAJC27, SOAT1, TLN1, ODAD2, FLYWCH1, SMARCD2, SMIM5, ENSG00000273537, RCC2, MCC, CD81, ENSG00000260565,
FDXR, RIN1, FAM219B, ZNF692, ENSG00000229228, HSP90AB1, LYSMD2, AGAP3, GRID2, AC005342.1, EFCAB5, AL096803.4, AC006026.3, BPHL, DSPP, MSANTD2-AS1, EPDR1, EMC7, ENSG00000225216, WNT11, SAP18P3, DDIAS, TXNDC11, UBE2L6, AL135905.1,
ELOVL2-AS1, CKAP2L, PLEKHA4, RRAGC-DT, AL357673.2, MDK, EXOC1, RILPL2, SNORD12, TFPI, SSMEM1, AC004471.1, LBR, AL445309.1, RNU2-2, COA8, CROCCP3, OMA1, IL38, ENSG00000248121, KIAA1143, HAUS8, SLC25A29, ZNF83, TRAPPC3,
PIGV, TAF2, CHRNA2, AC040904.1, HTR5A, MIR609, LOC124908058, AC012366.1, MED11, SMARCD3, PWP1, HSD17B7, DMTF1, MIR6722, CASP4, TTLL3, TUG1, RFT1, NCR3, CYB561, CELF1, MCM4, ENSG00000227063, ZSCAN2, GNG4,
ENSG00000241532, PROP1, LINC01537, LINC01503, TULP3, LOC124905170, ENSG00000268858, HP, CA7, AC007881.3, POM121, ENSG00000256209, CMPK1P2, CASTOR2, ZNF821, KCTD2, PASK, ENSG00000224692, BICDL1, AL031123.2, AL008721.1, AL353651.2, CHGA, LINC00424, PRDM12,
COL27A1, NCAPH2, ENSG00000250600, SULT1A1, AAMP, IPO9, OR4D11, DNAAF3, ANKRD35, LINC01697, CFAP53, C5orf46, KCNH6, ENSG00000260443, ZBTB37, FLII, CFAP298, PATZ1, LINC00471, RNU6-151P, TMEM242, SCNN1D, ENSG00000214759, TRPC4, SLC25A21,
SLC6A9, NDUFS2, ANP32E, ZNF625, TGFB3, ENSG00000250347, MIR548X, INO80B, MIR125A, ENSG00000224616, ENSG00000264545, MTMR10, ENSG00000271609, MAGI2, S100A1, ENSG00000234927, CSF2, ZNF239, GCA, LTBR, AC005785.1, LOC124900322, AKAP9, ENSG00000279979, ENSG00000248925,
H2AC12, AC118658.1, BLZF1, NUP85, LINC00681, YTHDC1, ENSG00000203441, ZNF614, ENSG00000268849, ENSG00000231079, ZNF623, ADGRA1, HOXB9, CRYBA2, PNOC, BRCA2, ZSWIM2, AC108693.2, SCARA5, ENSG00000259066, DEPDC4, ALG1, SNX24, LINC01700, KLHL5,
RNF32, LOC105369147, ATF5, KCTD4, MRGPRG-AS1, CHRM3-AS2, KIRREL2, FUT1, EEF1GP7, ENSG00000258311, C6orf58, GATM, AC092687.1, RN7SL850P, ENSG00000254522, SLPI, ENSG00000232546, TMEM243, LINC02953, AC006157.1, PREP, SULT1C4, STMND1, ENSG00000223503, NUS1,
ENSG00000203706, ACYP1, TZMP1, AL591178.1, ANKRD26, LSR, SDCBP2, CDK5RAP1, CEMIP2, GTF3C2, PRRT3, RNU6-1149P, AC106795.3, EPCIP-AS1, NDUFB9, GNB2, NUP42, FERMT3, VEGFC, ENSG00000253330, UCK1, C3orf86P, UQCC3, CNST, TCF7,
ZNF662, HYPK, FAM110B, NKAPP1, NICOL1, AP003086.1, ENSG00000283224, ZNF319, ENSG00000236073, AC125613.1, ABCD3, SLC9C1, JPH1, PRELID3A, VWC2L, CNNM2, PYDC1, HYMAI, TNIP2, RCOR1, ENSG00000238139, BCDIN3D, FXYD7, RHPN1-AS1, LOC105372753,
LOC100128293, GAREM2, LOC100288637, AC136628.1, MEX3A, MRNIP, ENSG00000267778, RANBP3-DT, TTI2, MNS1, ENSG00000271343, ENSG00000278330, DNAJC4, SLC20A2, CCDC186, AC010768.2, CCDC169, AC078850.2, CFAP92, GLS2, CRIM1, LINC00574, MTCO3P21, C2orf76, WDR48,
ENSG00000278531, LYPD5, WBP11, CHUK, ENSG00000258998, ACKR2, DNAJB14, MIR6832, SHFL, ARHGAP33, CCT6B, RTCA, ENSG00000248101, ENSG00000239503, EFCAB6-DT, IL21R, ENSG00000228823, ENSG00000255583, AC009630.2, NUF2, EDARADD, ENSG00000275645, CCP110, TMEM41B, C1orf122,
CENPV, EDEM2, SH3BP2, GDAP2, RNU4-75P, ENSG00000272250, RNU6-1089P, MAPK8IP2, RPL31P29, RN7SL728P, OR6B2, LRRC8B, HSP90B1, ENSG00000258253, UNC13B, ENSG00000260837, AP000894.3, CES1, ENSG00000220204, AC108488.2, SNORD115-42, ADRA1B, RAET1E, AC114956.3, ENSG00000279936,
ENSG00000224043, AC138331.1, ENSG00000220139, PTPRM, ENSG00000250244, RIBC1, AL160313.1, RBM8A, PCLAF, AL121989.1, AC022778.1, ENSG00000196951, QARS1, AC010336.3, MIR4772, NTPCR, FUZ, LOC124900351, OR9M1P, AC092265.1, FMNL1, PIK3CA-DT, ENSG00000225770, MTLN, ZNF747-DT,
PPIF, ENSG00000115239, COG5, ENSG00000280387, AC073389.1, ENSG00000245330, TECPR1, ENSG00000227262, LMLN, TRRAP, ENSG00000276991, AC007463.1, MED13, DOC2B, SOCS7, TOX, AC090220.1, VAC14, VAPB, ME2, CRYGB, SHPK, ENSG00000232599, AC063962.1, BOD1,
KRT8P7, SMCO4, ECEL1, UPF3B, CHD7, LOC613206, MAGEH1, AKR1B10, MMP28, CMTM5, PPP2R5E, NBR1, ZNF691-DT, SEPTIN8, AC010519.1, GABRA6, RAB23, AC016876.3, TMX3, AL033539.1, ENSG00000272086, GET1, CD99L2, ATRNL1, TUT7,
DALRD3, AC010997.5, RPS7P7, VPS33B, C3orf49, VKORC1, PERP, ENSG00000283186, AC009086.2, RAPGEF5, LOC105371773, ENSG00000251999, FAM43B, RNF207, RALGAPB, ENSG00000250644, ENSG00000231643, B9D2, PALB2, TOB1, RPL35P3, DGKH, CLDN7, ENSG00000256594, ENSG00000262898,
PSMB9, MIR4754, CHRM3, XBP1, PIMREG, RPS18P12, IFI30, MAGI1-IT1, PDHX, NUDT13, MYPN, ENSG00000258072, RNASE2, CARHSP1-DT, ENSG00000259433, CLEC4OP, WFDC2, CDC27, ACP5, PPIP5K2, ERG28, NTM, GPR85, PDE2A, ENSG00000225401,
GTF2H3, FNDC4, ZFP91, PRTG, MIR130AHG, MYOZ3, FANCI, MRGPRX10P, F13B, DDX31, SRSF4, TRPC4AP, RAP2B, ERGIC3, LOC105370532, TECTB, TMEM26-AS1, IKBKG, DNMT3B, ENSG00000256482, RNU7-27P, AC233992.1, POLR2G, DACH2, IFITM3,
USP22, AC008438.2, VPS37D, USP4, GAD1, RN7SL575P, NR1H2, MIR4435-1, ENSG00000260932, ENSG00000279283, PDIA4, KRABD1, CDCA7, MYLK3, ZNF782, HSPB7, MIR4727, CDH16, STXBP6, VRTN, KIF17, MAD2L1, PRRC2C, MIR3142HG, CHMP4C,
FAM180A, ARL6IP4, SNHG1, IPO9-AS1, RPL21P104, ECHDC2, DRC12, PRMT2IP, BHMT2, NSMCE1, SPATC1L, TIPRL, PDE7B, XRRA1, ENSG00000263620, ZNF833P, RGS16, TMEM263, RN7SL672P, NPHP4, MUC5B, GRIA1, AC084125.1, GMPPA, ENSG00000278040,
AC074099.1, MYO7B, PHLDB1, TAFAZZIN, SFTPC, ARID5B, MTBP, LOC105376892, NAA50P2, BDNF, AC084083.1, AC090948.2, NSUN6, ENSG00000278952, ENSG00000224579, GPC2, TYW1B, GSG1, MIR3665, HK2-DT, PPP4R3B, ABHD17A, AHCTF1, RNU6-856P, AC138028.3,
MICF, MALRD1, PMEL, RRAD, SLC24A4, LINC02722, LOC101927344, RNU6-1078P, PLAAT4, ENSG00000253701, AL020996.1, PSTPIP2, PM20D2, PTPN23-DT, TGILR, GLTC1, DGKQ, FBLN2, HGFAC, AL022341.2, CDK5R1, OR2B6, HMGN1P6, SLIT2, RN7SKP107,
PMFBP1, CWC15, RNA5SP186, CYP2U1-AS1, BMAL2, SGSH, HADH, NEURL1, VAV1, PAXBP1, SASH1, CPS1, TAF5, MIR194-2HG, PCDHB1-AS1, LIPT2, ZNF354B, ENSG00000233098, LHFPL4, LOC105376805, CAPN3, ZNF84-DT, AC145207.7, CPQ, WDR59,
ENSG00000261235, MANEA, AC093503.1, ENSG00000264148, SNRNP25, ENSG00000232497, ANAPC5, ENSG00000258971, MT-TT, DGAT1, PLCXD2, APC2, AC044784.1, ARL5B, ENSG00000256379, AL356309.1, PDIA5, CDKN1B, CWC22, ENSG00000254791, ENSG00000233058, AC090772.1, ELL2, MUCL3, RAB13,
AL691403.2, AL683813.1, ZNF687, ENSG00000281655, DYNC1I2, MIR626, BRD8, AL358115.1, RNU1-52P, AL161668.2, ZNF618, ENSG00000228700, AL133268.3, ENSG00000271257, KATNIP, TMEM43, BAZ2B, ENSG00000224906, FGFRL1, H2AX, LOC105370921, AC131159.2, ORMDL2, DNAJA2, CLPTM1,
ENSG00000258159, ENSG00000253133, BCL10, MYO1B-AS1, ANKRD34B, EPSTI1, ENSG00000280054, LHX2, FADS2, RPL36P10, OR4C45, SPTB, RNU6-89P, FASTK, CXCL3, GRPEL2, AC087521.3, RCAN1, COPG2, IRAK4, LINC02139, TUFM, LRIT3, SEH1L, MAPK8IP1,
ZNF763, AC040914.1, ENSG00000226330, ENSG00000203648, ZYG11A, ALOX15P2, AP003498.1, CTDSPL, NUDC, MBD1, SMARCD1, ZNF148, DNAAF10, DNAAF9, AC004754.1, CLDN2, FOXB2, NGRN, AC055811.1, SLC39A5, PEX19, GAB2, TMOD2, ENSG00000244301, FLJ20712,
CCDC171, RUNX3, KIF13A, SLC13A3, LEF1, JRKL, GLI1, B3GAT2, ENSG00000260641, ENSG00000196605, ENSG00000268267, PIM3, MAST3, CCZ1P1, VDR, NODAL, RHBDF1, FBN2, DNHD1, MEIOB, ENSG00000272931, CASZ1, HIRA, CIMIP6, ZGPAT,
CNTD1, QTGAL, CSMD3, DNAAF2, ENSG00000225742, SSBP2, UBR3, AL137784.2, DNAJC7, ARL17B, GAS1RR, ENSG00000205361, PIK3R6, U73169.1, ENSG00000196096, H2BC9, CENPS, WDCP, RNA5SP212, ALOX5, MEAK7, TRMT13, MTCP1, MTRFR, NCS1,
FAM107A, INMT, ENSG00000231980, DEPDC1B, GRIN2C, PRCPP1, LIMS2, ADCY3, ENSG00000270313, ENSG00000280285, KCTD10, ARHGAP4, ACSL5, ALKBH1, EIF3G, ZC3H8, OAS2, CLK1, CHCHD1, ENSG00000229582, ENSG00000220585, MAP3K12, REV1, UGGT1, MFN2,
CFAP69, AC110921.1, TFR2, VGF, C11orf40, RASAL3, CNTNAP5-DT, TMEM67, AC005261.3, ENSG00000204791, RALBP1, DCBLD2, DUSP22, TMEM229B, LOC105371597, RAMP2-AS1, RNU4-15P, ADAM9, ILF2, CASP3, AL136361.1, ITPR2, S100B, GPC6, MIR6500,
ENSG00000260219, PBX1-AS1, LINC01097, LINC00957, RNU7-42P, AUNIP, ENSG00000264772, EXOSC5, ENSG00000269107, HDX, SNX2, ENSG00000238063, TRAV6, AL138895.1, TTTY15, MTA2, PDHA1, NIPAL1, ANO8, TMEM60, RANBP17, DNAH12, FGF1, ENSG00000230789, KGD4,
H3C12, ISY1, TAPT1, RELB, RPS6KB1, NOP16, SYNGR1, RNVU1-3, SMIM19, ZNF831, MYB, FANCG, TMEM273, ENSG00000257488, ZCCHC4, COLEC11, SMC1A, KRTAP4-9, OCIAD1, REL, PHPT1, KRT77, GLYR1, AQP3, ENSG00000233683,
PFKL, DNASE2, ENSG00000214161, SGCA, DNASE1, CEBPZ, PROSER2-AS1, PPFIA1, ZNF428, ENSG00000279129, AC027288.1, MIF4GD-DT, ENSG00000270802, RPP40, ENSG00000255232, WNT5B, HHIP, DBR1, PRKCZ-AS1, TMCO6, ENSG00000224032, STX7, TBX4, ETFDH, FLOT1,
S100A2, LMNB2, PAK2, GJD3, RBFOX1, BIN1, TMEM35B, LOC100419046, MIR210HG, CEP83-DT, RAD51C, PNP, ENSG00000260774, SLC27A5, ME3, AC009542.1, LMAN1, KPNB1, NT5DC2, MED26, ENSG00000256349, TMEM52, OSTC, AC016738.1, XPOT,
NUBP1, AC092757.2, ZNF132, ENSG00000250159, SRGAP2C, PPP3CB, SNHG32, MAP3K21, ZNF674-AS1, ARHGEF6, ENSG00000279289, ENSG00000270775, ZNF254, HOXA4, CREB3L1, ZBTB17, SNHG8, CUX1, DRG2, MIR4716, ENSG00000272933, RNA5SP368, CBLB, LOC124902888, ENSG00000249577,
ENSG00000255234, ENSG00000267681, TXLNGY, AP002770.1, AL096701.3, AC120498.6, NDFIP1, ENSG00000168852, CALCOCO1, MTERF2, ENSG00000239445, NQO2, CDC37L1, NEPRO-AS1, AP001160.3, CHSY1, ENSG00000257800, LOC124900294, MIR4515, SDF2, ANKAR, MIR4710, RC3H1-DT, FAM178B, MPHOSPH10,
TLCD3A, CHI3L2, ZNF730, CES2, AL049629.1, AL451137.2, NONO, MTCO3P2, RTP3, MIR302D, MIR33A, HIF1A-AS3, ZDHHC3, ZNF391, ENSG00000271195, ENSG00000256966, ENSG00000271414, CTU1, CDIPTOSP, ACTN1, UNC119, HEXIM2-AS2, CABYR, ANKRD23, SOWAHC,
ENSG00000267725, ENSG00000259863, CALML3, ENSG00000268187, AC117498.1, RN7SKP235, CCDC137P1, ENG, NUCLEOLIN, ZFYVE1, RNF31, ENSG00000283367, ADAP2, TDH, ATXN10, ALDH18A1, LOC105372295, RNU5A-8P, CTBP2, ENSG00000226859, ELP6, TMTC1, ZNF582-DT, STAG3L3, FBXO31,
IGHMBP2, CLEC7A, SRP54, CSF3R, ENSG00000267751, RAB11FIP2, ENSG00000279164, TRGV1, SP3, SENP5, SH3GL1, ENSG00000266910, ENSG00000271855, AC098934.4, METTL15, WNT1, H2AC11, PLK1, MIR7111, AL353803.2, C2CD4C, PSPC1, NMT2, MNAT1, HNRNPH1,
LOC100128770, LTA4H, MRPS26, DCHS2, PIPOX, DDX52, POGLUT2, TUBG2, IGSF9B, BAZ1B, AFAP1, ENSG00000259130, TBC1D14, TBC1D10C, ENSG00000232603, AF131215.6, FAM13A, AC064874.1, ENSG00000279119, AC096649.1, SYNE4, ANKZF1, ENSG00000241146, RNASET2, SFRP5,
ENSG00000237436, MIR5188, DERL1, PITRM1-AS1, TAF7, TMEM253, PLPP2, LOC105375303, TSSC2, PIK3R1, IFT70B, ENSG00000271269, ENSG00000255253, TRABD2B, VMA21, TBC1D22B, POU6F1, SPTA1, NCBP2, TAAR5, RAB21, ENSG00000233047, EMC6, AC091167.5, RBM33-DT,
DNAJC27-AS1, MIPEPP3, AURKAIP1, AL445471.2, AC018926.2, PCSK6-AS1, SEMA6A, PPM1N, KTI12, GOLGA4, RPL17, TEX48, ODF2, FZD3, MAP3K20-AS1, PIK3IP1, TBC1D25, P2RX6, AL021707.4, XIST, ENSG00000238132, SMARCA5, UQCRQ, ENSG00000280734, CC2D1A,
PTPN12, HEATR6, SPMIP4, SHLD2, SUCLA2-AS1, SH3RF1, HSPA1A, MIR567, EIF2AP4, ENSG00000267121, ENSG00000277142, CDKN2AIP, PLPP3, RGP1, TSPAN10, GPN2, MYO1H, SPRY3, AL161938.1, EIF3L, RSBN1L, FAM81B, ADAMTSL4, GML, PRR12,
AC008555.3, EPHA5-AS1, CCNL1, HEXIM1, ARHGAP32, ZNF12, CSPP1, DESI1, POP7, LINC00927, AL772202.1, RGR, AC002128.1, COPS7B, ENSG00000235910, SDHD, ENSG00000261067, ASPM, PAX9, LENG8-AS1, AC004466.2, ADAM17, TOP3A, ENSG00000152926, EMC9,
GPR19, YPEL4, NDUFAF3, PNPLA3, CCDC91, NAT9, PDE4DIP, GLIPR1, AC104564.2, SALL2, BUD13-DT, PARVB, TIMM44, EXOSC8P1, TADA1, BAHD1, MARCHF5, CCDC158, RAB3A, LOC124900382, SYT17, ZNF710, GANC, FEN1, AC136475.8,
ENSG00000240338, ENSG00000255104, TTLL7-IT1, GPR155, NCKAP1, HERC1, ELP3, ENSG00000250999, ALOX15, ENSG00000228261, ENSG00000281311, FLI1, ATP9B, RASL10B, CXXC4-AS1, ENSG00000238221, ENSG00000282933, GPR141, AL590867.1, ONECUT3, ENSG00000251234, RPS27AP5, PITPNB, AC020551.1, ENSG00000247699,
PDLIM1, KLC4, ETAA1, ENSG00000215840, EP300-AS1, RNU6-1055P, PARP16, SSH3, HRAS, ENSG00000229715, AKT1, TMPO, AC018558.3, FAR2, AC022916.4, CAPRIN1, RHPN1, LMCD1, DAPK1, CHRD, ENSG00000271938, HS1BP3, ENSG00000276470, MTAP, SACK1A,
CPT1C, ENSG00000219532, AP4B1, ENSG00000261215, AMD1, ASGR1, MARCHF9, DLEU2, AC027243.2, TMCC3, ARF3, MLX, PRMT7, HPS3, ENSG00000259475, SETD1A, SLC40A1, ABCA6, CDIN1, PMPCA, NAE1, CELA3A, RANBP2, ENSG00000249740, SDK1-AS1,
STX18P1, DIS3L-AS1, CEP83, RPS10-NUDT3, LOC105370409, ENSG00000271466, CXorf38, BTK, SPOCK3, TKFC, LOC124900263, SLC25A22, MPDU1, ENSG00000258568, ENSG00000272172, AC063923.2, RNU6-1216P, RNU6-432P, PEX1, FSCN1, PLCB2, COL8A2, RBM38, ANKRD49, FKBP3,
ENSG00000273299, UST, ATP6V0A1, APPL1, KIF19, ENSG00000259080, ENSG00000267692, ZNF121, MEX3B, GXYLT1P7, DRC11L, SEPTIN5, PIERCE1, ASXL3, CPNE2, AC025154.1, CEROX1, FER, CHMP2A, FUNDC2, ATP1A1-AS1, ENSG00000233225, AL049840.4, MUTYH, ENSG00000270549,
DDX25, AL117190.2, LOC105375344, FAM114A1, RASSF5, TFF3, TM7SF3, WDR6, YARS2, CAMK2G, LOC101928401, HNRNPA3, EML5, RPL31P58, SUB1, ENSG00000280530, AP3S1, KDM3B, PLPP7, TRBV6-4, AC007375.3, GJB6, IKZF4, RSRC2, ACAA1,
C16orf95, UBTF, ENSG00000275630, PRKCZ, ZW10, SLC27A2, ENSG00000259632, LINC00624, ZFP36, CEBPD, MIR320C1, ENSG00000271741, AC002368.1, ARHGAP29-AS1, CHCHD2P11, WDFY3, GLIS3, DRD3, CMPK1, ENSG00000238755, ENSG00000227911, ENSG00000240216, ENSG00000279689, EPHX2, RPS14,
PEX2, AC090115.1, SRA1, ENSG00000271157, LYPLAL1-DT, C1orf53, BCL7B, HDAC3, XXYLT1-AS2, PHYHIP, KIAA1549, ENSG00000226038, CTBP1, ABCA10, ENSG00000254537, ZNG1E, AP003068.3, MIR9-1HG, SAXO1, B4GALT2, VOPP1, CEACAM8, ENSG00000249359, ENSG00000249590, NLRP1,
NRBP1, SNORD63B, AC025580.3, ENSG00000197182, ZNF682, TMEM185B, ENSG00000251209, GUSBP2, AL121906.1, UROS, SNORD116-9, ZDHHC16, MTND6P4, ADAMTS3, RNU6-1127P, ZNF20, CATSPER1, IFIH1, KLHL25, FAM86B3P, LURAP1L-AS1, GZF1, C8orf88, ENSG00000283256, CLIP1,
AGAP2, TCF7L1, ENSG00000233352, AC005828.5, CCNK, IFT43, LINC01856, ATP13A1, MAL2, UQCR10, AC016773.1, ACSM4, LPCAT2, FGD4, ADAMTS9, NOS3, DYNC1LI1, ICA1, MIR5696, FA2H, METTL3, MAP1A, LOC101927588, MSLN, AFF1,
ENSG00000263293, ENSG00000239995, MIR6728, EGFLAM-AS4, OLR1, HPRT1, CARS1-AS1, PGAP2, NRN1, FAF2, AGTPBP1, PSMD7-DT, TDP1, AGFG1, ENSG00000279753, ENSG00000250496, AP3M1, PICSAR, MEN1, PMS2P3, ATOH8, AC011445.2, NBR2, AC090607.5, CHPF,
TTC31, DCAF15, FN3K, PGM1, LINC01117, NOMO1, SLC25A19, MRPL50, DRC9, BCL11A, NFYA, ENSG00000267441, FMR1, IGFLR1, GPR162, ENSG00000256898, AC068580.1, LINC00609, ELOBP1, PTPRG-AS1, ENSG00000179101, STAM2, DNAI7, UBE2L5, ENSG00000259712,
ENSG00000277041, RNVU1-19, ENSG00000248840, AP001094.2, SH3BGRL2, ENSG00000228839, CD70, PDK1, GNAT1, PTH, ENSG00000223734, MIR4659B, MRPS15, NSUN5, SMARCC1, LINC01410, AL121612.1, SLCO5A1, ENSG00000231170, CLN5, ENSG00000248668, TAF12, UBA2, PMVK, AL136181.1,
MIR4505, SPAG1, PCDHGB6, LINC00620, LINC03140, BICD1-AS1, NEK7, LARGE2, RNF10, MRPL27, TANC1, LIFR, CCNYL7, MIR3185, CHCHD3, PPP6R1, MCCC2, GSE1, ENSG00000227307, MICU1, MAP2K4, LRFN4, FOXJ2, ENSG00000260403, MIR6782,
HMGCL, CDR2L, TRBV5-1, CROCC, ENSG00000227141, XXYLT1-AS1, CNGA1, COPS6, ARMC8, PRDX4, PCSK1, LOC791091, MAN2C1, ARSA, GTF3C4, FMO2, ENSG00000266256, PTPRO, BCL2L2-PABPN1, ENSG00000245750, FGF18, ENSG00000271657, ENSG00000248458, HBB, KAT7P1,
RNA5SP294, PRKCQ, ISCA2, SMAGP, AC022007.1, ENSG00000268400, LINC02772, MORN5, AL513122.2, TLNRD1, NPHP3-ACAD11, ENSG00000271608, NEK9, ANKRD40CL, GTF3C5, TUBB2A, TSC22D1, HAPLN2, ENSG00000256950, AL645939.4, STAG3L5P, HSD17B7P2, ENSG00000258086, PIK3C2A, MIR3661,
MAK16, IL9RP6, ENSG00000227621, SLC9A8, ZNF583, H2BC26, IVNS1ABP, EPB41L4A, MON1A, KCTD9, ENSG00000269546, P2RX4, FZD4-DT, ENSG00000227004, GFOD2, SNAP23, ENSG00000205794, ENSG00000260769, RCHY1, CEPT1, KIFC2, AC009063.1, SLC6A8, GHITM, AC079305.3,
TMEM87A, PCGF6, FBF1, RTN3, PSMD14, FXYD2, CLIC4, C2orf66, CIDECP1, ENSG00000225205, ENSG00000230899, SLC29A4, ALKBH8, SMU1, ENSG00000226059, CD22, ZNF142, C8orf58, ENSG00000241473, COLGALT2, RPS3AP19, MSH6, PAFAH1B1, DPF1, SNORD43,
AC093916.1, HEXB, VCF1, TSPOAP1-AS1, RPF1, ENSG00000250129, ENSG00000257327, DDX11-AS1, CGB7, PDE4DIPP6, LINC01310, EMX2OS, RIPOR3-AS1, PREB, PER1, ERCC3, EIF2B2, GPR143, DDX3P2, LINC01864, AC092067.1, ENSG00000238110, TREX1, AC011601.1, TNFRSF10D,
LINC02907, ADPRH, SUN1, DYDC1, LDAF1, TMEM201, MAN1C1, SMG9, JARID2-AS1, DCUN1D2, ENSG00000261002, TAP1, DCTPP1, FGFR2, FILIP1L, SNRPB, NUP58, ACY1, DCAKD, ASPH, LTB4R2, BCAP31, AL132712.1, UHMK1, MYNN,
AL162724.1, CCDC178, FHP1, AC022364.1, PDCD2, MED18, ZSCAN18, SLC6A7, ENSG00000275733, ENSG00000169084, EFCAB14-AS1, MGARP, RPS6KA2, CEP162, MTG2, LOC100418888, FAM131A, FOSL1, TBL3, SLC26A10P, NUBPL, EEF1D, RN7SL302P, SOX21-AS1, ENSG00000228703,
CANT1, DNAAF19, JOSD2, CENPB, ZNF321P, PDCD4, EFNA4, LINC02984, ILK, RNU6-316P, ENSG00000280357, ENSG00000254111, NOP58, SLC31A2, RGS10, LOC124900473, TPH2, ENSG00000276107, SUPT7L, AC008060.4, ENSG00000273596, BCL9, ENSG00000241950, ST20-MTHFS, CDKN2B,
AL353593.1, ENSG00000232624, DTWD2, MAP6D1, TMF1, ENSG00000254387, MIR433, ENSG00000239203, ZDHHC24, SUPT5H, SERP1, DLK1, ENSG00000231441, CEP126, AC022098.2, MIR499B, HSD17B10, JAZF1, BRAP, HAUS6, SCMH1-DT, GNA13, NCALD, ZCWPW2, AL157371.1,
CD79B, SYNDIG1L, FPGT-TNNI3K, OTULIN, ENSG00000231827, ITGAD, ING2-DT, CPNE8, LSM10, ENSG00000241721, RPL23P3, ARHGEF1, ENSG00000174840, RNA5SP77, FOCAD, PTGES2, AC098850.2, RUMY4, FOXO1, KDF1, HCP5, KYAT3, RNF13, VPS41, DCTN3,
CFAP97, KYNU, ATP2B2, KAT5, ENSG00000255909, ENSG00000224620, AC133539.1, MIR328, ENSG00000279881, SLC7A6OS, BRMS1, ENSG00000273331, RNU6-494P, GIMAP1-GIMAP5, EEIG1, NDUFB2-AS1, KPNA2, TRIM2, LOC100507562, PTGDS, RSPH14, PAFAH2, SAA1, ADO, LINC01775,
GAR1-DT, SECISBP2, PFN4, NDUFV2, ENSG00000226659, MTCYBP14, AL135818.1, IGF2BP1, ORMDL3, SZRD1, ANKRD1, SAT1-DT, EXOC3L2, ENSG00000276185, ENSG00000271022, CPNE3, VXN, SIGMAR1, ENSG00000230710, KLHL27, SNORD46, ENAM, TVP23C, MED8, PTGDR,
ENSG00000231715, STMP1, MIRLET7IHG, ZNRF3, LOC441179, AMDHD2, TBC1D9, NOTCH2NLA, NUDT15, DPYSL2, CDC34, H3P29, LOC339666, SPO11, CXCR2, MTMR2, POU5F1, BEND7, AC026691.1, RN7SL832P, PEX5L, E2F6, RN7SKP256, PHKG1P3, SIGLEC7,
ENSG00000226200, AC005786.2, TSPAN3, RAB7A, EZH1, SPATA7, ZNF839, ENSG00000259273, ETHE1, CRYBG2, ENSG00000275386, PAK4, LINC00229, ENSG00000253691, MIR106B, KCNIP1, PIGQ, ENSG00000187695, SCYL1, TBX10, SENP3, CEP290, PPIEL, AL162311.3, TRAJ5,
AC002091.1, TRAFD1, ANKRD16, ENSG00000279415, LYRM2, AP3D1, ENSG00000280302, MIR548AU, STIMATE, PUM2, RELN, ENSG00000255465, FNBP1, LOC101927259, WDR19, ENSG00000256073, RBX1, ZMIZ2, AL355001.2, AC019254.2, ENSG00000186369, KIF18B, PPP1R10, FUNDC1, PYCR3,
NSMCE3, FPR1, B4GALT7, GALNT18-AS1, RNVU1-28, FRMD6, ZNF667, RTL8C, GRHPR, H4C11, ENSG00000261614, AC012467.2, LLGL1, MIR4799, FEM1C, AC036222.1, HSD17B11, ENSG00000266891, UFL1, CFAP77, TNNT1, RTBDN, AC007998.4, ALG1L5P, MAGOHB,
ADGRE1, ENSG00000272617, IFI27, ENSG00000241723, MAPKAPK5, TOR1A, HSPA5-DT, DCAF4, BTN3A3, SLC31A1, C1orf167, AC006116.6, AC022596.2, ENSG00000235432, ZFYVE21, HEYL, PIM1, ZNF587B, ENSG00000271309, ENSG00000256206, LINC01929, ING2, AC068473.2, TXNDC16, RUNDC3B,
GNPDA2, LINC02610, GFOD1, CMBL, THBS4, TPI1P2, RDH12, CPD, TAS1R1, FAM107B, TENT5B, DIAPH3, JMJD1C, FBN1-DT, OS9, ENSG00000230331, TTC24, PRR9, POLR3A, ENSG00000225407, ENSG00000279744, GNA12, RASD2, ENSG00000276873, LRRN1,
ZNF786, SPACA6, LINC02128, GRM8, ENSG00000272180, LOC124909376, MIR6853, AC135050.3, CCDC88A, KATNA1, PSMD13, AC002401.1, AC093424.1, ENSG00000255270, ENSG00000253669, ENSG00000278951, TLX3, MCTP2, SPIN1, RPL14, HAUS4, ENSG00000279346, AC005618.1, AC004918.4, AC006547.3,
MT-ND5, ENSG00000279988, ENSG00000250398, TRIM6, TMOD1, ENSG00000227028, MBTPS2, KLHL20, ZNF568, SLC9A9, AL583722.1, LINC02291, ENSG00000264404, LINC01562, ENSG00000235010, LAMC1, PLA2R1, TRAPPC4, ENSG00000250984, NSUN4, MIR5191, MAPK14, CCL4, MIR1302-3, TAMALIN,
SLC38A9, HOXA9, FAM76A, C18orf54, CD19, SYT15, ADIG, PKHD1L1, LOC101929488, RNU6-1281P, CCDC42, DLG3, NSUN7, KMT2D, SH3BP4, C2CD2, PDP2, PTGES, FAM225B, TRIP6, LOC93463, TOP2B, ATP2C1, CROT, OLIG1,
GPATCH3, SLFNL1, TMPRSS4, DPYSL3, AL360270.3, SPCS1, AC004832.4, AC242988.1, TXNDC2, SPEG, ENSG00000222030, RIC8A, SLC25A39, F7, REXO5, LOC107984643, CHST1, CDCP1, GUSB, ZNF28, KIF27, PEAR1, DIS3L, PROCA1, RBM10,
NAGK, AC004825.2, AC005342.2, TRPC1, RABAC1, FOXK2, HMGN4, ZBTB9, RNY1, STX8, AL356740.3, VARS1, FBXL13, ADCYAP1R1, NTMT1, NCAM1, DNAAF11, SESTD1, RAPSN, IGLV3-10, TMEM9B, MED16, ENSG00000230294, MIR324, SGSM3,
WFDC21P, RPS29P27, ZNF629, AP000697.1, CCDC85C, MRPS22, MPZL2, RPS2P32, RN7SKP293, SLC2A4RG, OLFML2A, ZNF318, THOP1, ABCA9, CLSPN, ENSG00000282024, C2, SETX, LOC124901122, AC018761.1, OR1S1, NKTR, ZNF324, ENSG00000230641, DERL2,
AL359555.1, LOC100996437, Z98884.1, SP140, TOP2A, RNU6-92P, RRP7A, RNU6-1177P, FAM24B, ZBTB11, ZNF768, C1orf159, HEY1, ECPAS, SGCE, MAPRE2, SLC1A6, CPSF1, DYNC2LI1, MYOF, CACNB4, ENSG00000228638, ZNG1A, ENSG00000261559, ARL8B

Factor: NFE2 (nuclear factor, erythroid 2)
